RALY (Homo sapiens): relations recorded in curated interaction databases

RALY interacts with AATF (BioGRID) [PMID 31363146]; ABCA4 (IntAct/BioGRID) [PMID 30021884]; ACE (IntAct) [PMID 24502978]; ACE2 (BioGRID) [PMID 36057605]; ACOT7 (IntAct) [PMID 24502978]; ACOX3 (BioGRID) [PMID 33961781]; ACSBG1 (IntAct) [PMID 24502978]; ACTA2 (BioGRID) [PMID 33961781]; ADARB1 (BioGRID) [PMID 33961781]; AHCY (IntAct) [PMID 28877994]; AHSA1 (IntAct) [PMID 24502978]; APOBEC3D (IntAct/BioGRID) [PMID 28514442, 33961781]; APOBEC3F (BioGRID) [PMID 33961781]; AQR (BioGRID) [PMID 33961781]; ARGLU1 (IntAct) [PMID 30698747]; ARMC8 (BioGRID) [PMID 29911972]; ATAD2 (IntAct) [PMID 24502978]; ATF1 (BioGRID) [PMID 29884807, 35271311]; ATG16L1 (BioGRID) [PMID 30196744]; BCCIP (IntAct/BioGRID) [PMID 32296183]; BIRC3 (BioGRID) [PMID 30948266]; BMI1 (IntAct/BioGRID) [PMID 24457600, 34316702]; BPTF (BioGRID) [PMID 35831314]; BRCA1 (BioGRID) [PMID 26831064]; BRD1 (BioGRID) [PMID 31753913].
RALY interacts with BRD4 (BioGRID) [PMID 32416067]; BRPF3 (BioGRID) [PMID 31753913]; BTF3 (BioGRID) [PMID 33644029]; BYSL (IntAct/BioGRID) [PMID 32296183]; C9orf163 (BioGRID) [PMID 33961781]; CAND1 (IntAct/BioGRID) [PMID 21145461]; CASC3 (BioGRID) [PMID 33961781]; CBX1 (BioGRID) [PMID 24981860]; CBX6 (BioGRID) [PMID 33961781]; CCDC8 (BioGRID) [PMID 31343991]; CCNE2 (IntAct/BioGRID) [PMID 30021884]; CCP110 (IntAct) [PMID 35709258]; CD247 (IntAct) [PMID 24502978]; CDC40 (BioGRID) [PMID 33961781]; CDC5L (IntAct/BioGRID) [PMID 20467437]; CDK1 (IntAct/BioGRID) [PMID 32707033]; CDK10 (IntAct/BioGRID) [PMID 32707033]; CDK18 (IntAct/BioGRID) [PMID 32707033]; CDK9 (BioGRID) [PMID 26209609]; CELF1 (IntAct/BioGRID) [PMID 22365833, 29395067]; CEP135 (IntAct) [PMID 35709258]; CEP170 (IntAct) [PMID 35709258]; CEP192 (IntAct) [PMID 35709258]; CEP63 (IntAct) [PMID 35709258]; CFLAR (IntAct) [PMID 24502978].
RALY interacts with CFTR (IntAct) [PMID 29924966, 31324722, 36012204]; CGAS (BioGRID) [PMID 30471916]; CHCHD1 (BioGRID) [PMID 32877691]; CHMP4C (BioGRID) [PMID 31586073]; CIC (BioGRID) [PMID 29844126]; CIT (BioGRID) [PMID 31586073]; COPB2 (BioGRID) [PMID 35271311]; COPS3 (BioGRID) [PMID 35831314]; COPS4 (BioGRID) [PMID 35831314]; COX15 (IntAct/BioGRID) [PMID 29128334]; COX8A (BioGRID) [PMID 34079125]; CPSF6 (BioGRID) [PMID 35271311]; CTCF (IntAct/BioGRID) [PMID 34591612]; CTNNB1 (BioGRID) [PMID 27684187]; CTSB (BioGRID) [PMID 34709727]; CTSS (BioGRID) [PMID 34709727]; CTTN (IntAct) [PMID 28877994]; CUL7 (BioGRID) [PMID 24711643]; CUL9 (BioGRID) [PMID 31343991]; CWF19L1 (BioGRID) [PMID 33961781]; DAW1 (BioGRID) [PMID 24981860]; DCAF4 (BioGRID) [PMID 37689310]; DDA1 (BioGRID) [PMID 37689310]; DDRGK1 (BioGRID) [PMID 32807901]; DDX1 (BioGRID) [PMID 35831314].
RALY interacts with DDX17 (BioGRID) [PMID 35831314]; DDX21 (BioGRID) [PMID 35271311]; DDX39B (BioGRID) [PMID 27684187]; DDX3X (BioGRID) [PMID 35831314]; DDX41 (IntAct) [PMID 25920683]; DDX5 (BioGRID) [PMID 35831314]; DGCR8 (IntAct/BioGRID) [PMID 28514442, 33961781]; DGKH (IntAct/BioGRID) [PMID 30021884]; DHX15 (BioGRID) [PMID 35831314]; DHX40 (BioGRID) [PMID 34079125]; DHX9 (IntAct/BioGRID) [PMID 22939629, 24502978, 35271311]; DNAJB1 (BioGRID) [PMID 33957083]; DNAJB6 (BioGRID) [PMID 33957083]; DNAJC11 (BioGRID) [PMID 31536960]; DNAJC8 (BioGRID) [PMID 33957083]; DNASE1L3 (IntAct) [PMID 24502978]; DNHD1 (IntAct) [PMID 24502978]; DOT1L (BioGRID) [PMID 35850772]; DPP4 (BioGRID) [PMID 34709727]; E2F1 (IntAct) [PMID 34591642]; E2F4 (BioGRID) [PMID 35253629]; EED (BioGRID) [PMID 24457600]; EEF1G (IntAct) [PMID 24502978]; EIF2AK2 (IntAct/BioGRID) [PMID 32707033]; EIF4A3 (IntAct) [PMID 23084401].
RALY interacts with EIF5A (IntAct) [PMID 24502978]; ELAVL2 (IntAct/BioGRID) [PMID 28514442, 33961781]; EP300 (BioGRID) [PMID 33742100]; EPB41L2 (BioGRID) [PMID 35831314]; ERLIN1 (BioGRID) [PMID 22939629]; ESR1 (BioGRID) [PMID 23403292]; ESR2 (IntAct/BioGRID) [PMID 21182203, 29509190]; EWSR1 (IntAct) [PMID 24502978]; EXOC7 (IntAct/BioGRID) [PMID 32296183]; EZH2 (BioGRID) [PMID 24457600, 36517590]; FAM120A (BioGRID) [PMID 33961781]; FANCD2 (BioGRID) [PMID 31180492]; FBL (IntAct/BioGRID) [PMID 29568061]; FBXW11 (IntAct/BioGRID) [PMID 28514442]; FMNL1 (BioGRID) [PMID 23182705]; FN1 (IntAct/BioGRID) [PMID 19738201]; FOXA1 (BioGRID) [PMID 27926873]; FOXA3 (IntAct/BioGRID) [PMID 25609649]; FOXB1 (IntAct/BioGRID) [PMID 25609649]; FOXC1 (BioGRID) [PMID 34551306]; FOXD4 (IntAct/BioGRID) [PMID 25609649]; FOXE1 (IntAct/BioGRID) [PMID 25609649]; FOXL1 (IntAct/BioGRID) [PMID 25609649]; FOXP3 (IntAct/BioGRID) [PMID 25609649]; FOXS1 (IntAct/BioGRID) [PMID 25609649].
RALY interacts with FUS (IntAct/BioGRID) [PMID 29884807, 30354839, 35271311]; GATA4 (BioGRID) [PMID 35182466]; GSPT2 (BioGRID) [PMID 33961781]; GTPBP3 (IntAct/BioGRID) [PMID 32296183]; H1-2 (BioGRID) [PMID 33961781]; H2AC11 (BioGRID) [PMID 24981860]; H2AC13 (BioGRID) [PMID 24981860]; H2AC15 (BioGRID) [PMID 24981860]; H2AC16 (BioGRID) [PMID 24981860]; H2AC17 (BioGRID) [PMID 24981860]; H2AZ2 (IntAct) [PMID 24502978]; H3C1 (BioGRID) [PMID 24981860, 26527279]; H3C10 (BioGRID) [PMID 24981860, 26527279]; H3C11 (BioGRID) [PMID 24981860, 26527279]; H3C12 (BioGRID) [PMID 24981860, 26527279]; H3C2 (BioGRID) [PMID 24981860, 26527279]; H3C3 (BioGRID) [PMID 24981860, 26527279]; H3C4 (BioGRID) [PMID 24981860, 26527279]; H3C6 (BioGRID) [PMID 24981860, 26527279]; H3C7 (BioGRID) [PMID 24981860, 26527279]; H3C8 (BioGRID) [PMID 24981860, 26527279]; H4C1 (IntAct/BioGRID) [PMID 24502978, 30804502]; H4C11 (IntAct/BioGRID) [PMID 24502978, 30804502]; H4C12 (IntAct/BioGRID) [PMID 24502978, 30804502]; H4C13 (IntAct/BioGRID) [PMID 24502978, 30804502].
RALY interacts with H4C14 (IntAct/BioGRID) [PMID 24502978, 30804502]; H4C15 (IntAct/BioGRID) [PMID 24502978, 30804502]; H4C16 (IntAct/BioGRID) [PMID 24502978, 30804502]; H4C2 (IntAct/BioGRID) [PMID 24502978, 30804502]; H4C3 (IntAct/BioGRID) [PMID 24502978, 30804502]; H4C4 (IntAct/BioGRID) [PMID 24502978, 30804502]; H4C5 (IntAct/BioGRID) [PMID 24502978, 30804502]; H4C6 (IntAct/BioGRID) [PMID 24502978, 30804502]; H4C8 (IntAct/BioGRID) [PMID 24502978, 30804502]; H4C9 (IntAct/BioGRID) [PMID 24502978, 30804502]; HADHB (BioGRID) [PMID 31536960]; HDLBP (BioGRID) [PMID 36244648]; HIF1A (BioGRID) [PMID 27320910]; HNRNPA0 (BioGRID) [PMID 22939629]; HNRNPA1 (IntAct/BioGRID) [PMID 26186194, 26496610, 28514442, 34079125]; HNRNPA3 (IntAct) [PMID 24502978]; HNRNPC (IntAct/BioGRID) [PMID 22365833, 22939629, 26344197, 30021884, 32296183, 33961781 and 1 more]; HNRNPCL1 (IntAct/BioGRID) [PMID 32296183, 33961781]; HNRNPCL2 (IntAct/BioGRID) [PMID 24502978, 30021884, 32296183, 33961781]; HNRNPD (IntAct/BioGRID) [PMID 22365833, 22939629, 26318153]; HNRNPDL (IntAct/BioGRID) [PMID 30021884, 35831314]; HNRNPH1 (IntAct/BioGRID) [PMID 22365833, 22939629, 24502978, 35831314]; HNRNPK (IntAct/BioGRID) [PMID 22365833]; HNRNPL (BioGRID) [PMID 28611215, 35271311]; HNRNPM (BioGRID) [PMID 22939629, 35831314].
RALY interacts with HNRNPR (BioGRID) [PMID 22939629]; HNRNPU (IntAct/BioGRID) [PMID 22939629, 24502978, 35831314]; HNRNPUL1 (BioGRID) [PMID 35831314]; HNRNPUL2 (BioGRID) [PMID 26344197, 33961781]; HSD17B10 (IntAct/BioGRID) [PMID 29128334]; HSF2BP (IntAct/BioGRID) [PMID 32296183]; HSP90AB2P (BioGRID) [PMID 22939629]; HSPA8 (BioGRID) [PMID 32687490]; HUWE1 (BioGRID) [PMID 35831314]; IGF2BP2 (BioGRID) [PMID 33961781]; ILF2 (IntAct/BioGRID) [PMID 26186194, 28514442, 33961781, 35831314]; ILF3 (BioGRID) [PMID 35271311, 35831314]; IQANK1 (IntAct) [PMID 24502978]; JUN (IntAct) [PMID 25609649]; KDR (IntAct/BioGRID) [PMID 35384245]; KHDRBS1 (IntAct/BioGRID) [PMID 22365833]; KIF14 (BioGRID) [PMID 31586073]; KIF20A (BioGRID) [PMID 31586073]; KIF23 (BioGRID) [PMID 31586073]; KLHL20 (BioGRID) [PMID 33961781]; KMT5A (IntAct/BioGRID) [PMID 24981860]; L1TD1 (IntAct) [PMID 25702638]; LARP4B (BioGRID) [PMID 33961781]; LATS1 (BioGRID) [PMID 35941108]; LEKR1 (IntAct/BioGRID) [PMID 30021884].
RALY interacts with LIN28A (BioGRID) [PMID 24778252, 33961781]; LIN28B (BioGRID) [PMID 24778252]; LMNA (BioGRID) [PMID 25948554]; LMNB1 (BioGRID) [PMID 35271311]; LNX1 (IntAct/BioGRID) [PMID 32296183]; LRPPRC (IntAct) [PMID 24502978]; LTK (IntAct/BioGRID) [PMID 35384245]; MACO1 (IntAct) [PMID 30021884]; MACROH2A1 (IntAct) [PMID 24502978]; MAGOH (IntAct) [PMID 23084401]; MAP2K1 (IntAct/BioGRID) [PMID 31980649]; MAP4 (BioGRID) [PMID 35271311]; MAPK14 (IntAct/BioGRID) [PMID 32707033]; MAPT (IntAct) [PMID 26269332]; MATR3 (IntAct/BioGRID) [PMID 26496610, 29884807]; MCC (BioGRID) [PMID 33961781]; MED1 (BioGRID) [PMID 22939629]; MED16 (BioGRID) [PMID 22939629]; MEN1 (BioGRID) [PMID 35850772]; MERTK (IntAct/BioGRID) [PMID 35384245]; METTL14 (IntAct/BioGRID) [PMID 29507755]; MOV10 (BioGRID) [PMID 22658674, 33961781]; MRPL38 (IntAct/BioGRID) [PMID 32296183]; MTDH (BioGRID) [PMID 22199357]; MTUS2 (IntAct/BioGRID) [PMID 32296183].
RALY interacts with MYC (BioGRID) [PMID 29467282, 35013218]; MYCN (BioGRID) [PMID 35013218]; MYLK2 (IntAct/BioGRID) [PMID 31980649]; NAP1L1 (IntAct) [PMID 24502978]; NAPA (IntAct) [PMID 28877994]; NAPG (IntAct) [PMID 28877994]; NBEAL2 (IntAct) [PMID 29187380]; NCAM2 (IntAct/BioGRID) [PMID 30021884]; NCBP1 (IntAct) [PMID 32960270]; NCBP3 (IntAct) [PMID 32960270]; NEK4 (IntAct/BioGRID) [PMID 32707033]; NHLRC2 (BioGRID) [PMID 31594818]; NKAPD1 (IntAct/BioGRID) [PMID 28514442, 33961781]; NLGN1 (IntAct) [PMID 24502978]; NOLC1 (IntAct) [PMID 24502978]; NPM1 (IntAct) [PMID 24502978]; NR2C2 (BioGRID) [PMID 30463901]; NR5A1 (IntAct) [PMID 24635384]; NSUN5P2 (IntAct) [PMID 24502978]; NTRK1 (BioGRID) [PMID 25921289]; NUP205 (IntAct) [PMID 24502978]; NUP42 (BioGRID) [PMID 33961781]; NUPR1 (BioGRID) [PMID 32780723]; NXF1 (BioGRID) [PMID 22658674]; OASL (IntAct/BioGRID) [PMID 30833792].
RALY interacts with OBSL1 (BioGRID) [PMID 24711643, 31343991]; ODF2 (IntAct) [PMID 35709258]; OR5A2 (IntAct/BioGRID) [PMID 30021884]; OVOL2 (BioGRID) [PMID 35896951]; PABPC1 (BioGRID) [PMID 22939629, 24981860]; PABPC5 (BioGRID) [PMID 33961781]; PCBP1 (IntAct/BioGRID/HPRD) [PMID 16713569, 27684187]; PCNA (IntAct) [PMID 26030842]; PER2 (BioGRID) [PMID 35122331]; PHACTR4 (IntAct/BioGRID) [PMID 30021884]; PHF6 (BioGRID) [PMID 22720776]; PHGDH (IntAct) [PMID 28877994]; PIK3CD (IntAct/HPRD) [PMID 16169070]; PLEKHA4 (BioGRID) [PMID 31091453]; PLEKHA7 (IntAct) [PMID 28877994]; PLOD3 (IntAct/BioGRID) [PMID 32296183]; POC5 (IntAct) [PMID 35709258]; POLQ (HPRD) [PMID 16169070]; PPIE (BioGRID) [PMID 27684187]; PRC1 (BioGRID) [PMID 31586073]; PRKDC (IntAct) [PMID 24502978]; PRKN (BioGRID) [PMID 24244333, 33305682, 35256949]; PRMT1 (BioGRID) [PMID 34728620]; PRPF8 (BioGRID) [PMID 26344197]; PRR3 (BioGRID) [PMID 33961781].
RALY interacts with PSME3 (IntAct/BioGRID) [PMID 26186194, 28514442, 33961781]; PTBP3 (IntAct/BioGRID) [PMID 22575643, 33961781]; PURG (BioGRID) [PMID 33961781]; PWP2 (IntAct) [PMID 24502978]; QKI (IntAct/BioGRID) [PMID 22365833]; RAB1A (IntAct) [PMID 24502978]; RAF1 (BioGRID) [PMID 36244648]; RALYL (IntAct/BioGRID) [PMID 24502978, 26186194, 28514442, 32296183, 33961781]; RANBP2 (BioGRID) [PMID 26344197]; RANGAP1 (BioGRID) [PMID 26344197]; RBM14 (BioGRID) [PMID 35271311]; RBM39 (BioGRID) [PMID 22939629, 28302793]; RBM45 (IntAct/BioGRID) [PMID 26979993]; RBMS2 (BioGRID) [PMID 33961781]; RBMS3 (BioGRID) [PMID 33961781]; RBMX (BioGRID) [PMID 22939629, 26186194]; RBMXL1 (BioGRID) [PMID 33961781]; RBPMS2 (IntAct/BioGRID) [PMID 32296183]; RBX1 (BioGRID) [PMID 30349055]; RC3H1 (BioGRID) [PMID 29395067]; RECQL4 (BioGRID) [PMID 29229926]; REPIN1 (BioGRID) [PMID 33961781]; REST (BioGRID) [PMID 27976729]; RHOA (BioGRID) [PMID 31871319]; RHOBTB1 (BioGRID) [PMID 31871319].
RALY interacts with RHOBTB2 (BioGRID) [PMID 31871319]; RHOU (BioGRID) [PMID 31871319]; RIC1 (IntAct) [PMID 24502978]; RIGI (BioGRID) [PMID 32513696]; RIOK2 (IntAct/BioGRID) [PMID 32707033]; RND2 (BioGRID) [PMID 31871319]; RND3 (BioGRID) [PMID 31871319]; RNF2 (BioGRID) [PMID 24457600]; RNF4 (BioGRID) [PMID 32521226]; RNPS1 (BioGRID) [PMID 22939629]; ROR1 (IntAct/BioGRID) [PMID 35384245]; RPA1 (BioGRID) [PMID 24332808]; RPA2 (BioGRID) [PMID 24332808]; RPA3 (BioGRID) [PMID 24332808]; RPL26L1 (BioGRID) [PMID 24981860]; RPL31 (BioGRID) [PMID 34079125]; RPL35 (BioGRID) [PMID 24981860]; RPL35A (BioGRID) [PMID 24981860]; RPL36 (BioGRID) [PMID 24981860]; RPL6 (IntAct/BioGRID) [PMID 26186194, 28514442]; RPL7 (IntAct/BioGRID) [PMID 28514442]; RPL7A (BioGRID) [PMID 24981860]; RPL9 (IntAct/BioGRID) [PMID 32296183]; RPL9P7 (IntAct/BioGRID) [PMID 32296183]; RPL9P8 (IntAct/BioGRID) [PMID 32296183].
RALY interacts with RPN1 (IntAct) [PMID 28877994]; RPP40 (BioGRID) [PMID 35831314]; RPRD1B (IntAct) [PMID 28877994]; RPS20 (BioGRID) [PMID 22939629]; RPS24 (BioGRID) [PMID 34079125]; RPS27A (IntAct) [PMID 24502978]; RPSA (IntAct) [PMID 28877994]; RRBP1 (IntAct) [PMID 28877994]; RRP1B (IntAct/BioGRID) [PMID 30021884]; RSL1D1 (BioGRID) [PMID 24981860]; RSPRY1 (IntAct) [PMID 28877994]; RYBP (IntAct) [PMID 34316702]; S100A7 (BioGRID) [PMID 24981860]; S100A8 (BioGRID) [PMID 24981860]; S100A9 (BioGRID) [PMID 24981860]; S100P (BioGRID) [PMID 33961781]; SAFB (IntAct) [PMID 28877994]; SCAF1 (BioGRID) [PMID 33961781]; SDC4 (IntAct) [PMID 28877994]; SDCBP (IntAct/BioGRID) [PMID 32296183]; SEC13 (IntAct) [PMID 28877994]; SEC23A (IntAct) [PMID 28877994]; SEC23B (IntAct) [PMID 28877994]; SEC24C (IntAct) [PMID 28877994]; SEH1L (IntAct) [PMID 28877994].
RALY interacts with SEMA7A (IntAct) [PMID 28877994]; SEPHS1 (IntAct) [PMID 28877994]; SEPTIN2 (IntAct) [PMID 28877994]; SEPTIN7 (IntAct) [PMID 28877994]; SERPINH1 (IntAct) [PMID 28877994]; SET (IntAct) [PMID 28877994]; SETD1A (IntAct) [PMID 28877994]; SF1 (IntAct) [PMID 28877994]; SF3A1 (BioGRID) [PMID 35271311]; SF3B1 (BioGRID) [PMID 35271311]; SF3B3 (IntAct) [PMID 24502978]; SFPQ (IntAct) [PMID 28877994]; SGF29 (IntAct) [PMID 28877994]; SGTA (IntAct) [PMID 28877994]; SH3GL1 (IntAct) [PMID 28877994]; SH3KBP1 (IntAct) [PMID 28877994]; SHKBP1 (IntAct) [PMID 28877994]; SHMT2 (BioGRID) [PMID 22658674]; SIPA1L3 (IntAct) [PMID 28877994]; SKA2 (IntAct/BioGRID) [PMID 32296183, 33961781]; SKOR1 (IntAct) [PMID 24502978]; SLBP (IntAct) [PMID 28877994]; SLC25A5 (IntAct) [PMID 24502978]; SMARCA5 (BioGRID) [PMID 35831314]; SMN1 (IntAct) [PMID 28877994].
RALY interacts with SMN2 (IntAct) [PMID 28877994]; SMTN (IntAct) [PMID 28877994]; SMURF1 (BioGRID) [PMID 34662580]; SNIP1 (IntAct/BioGRID) [PMID 28514442, 30404004]; SNRNP40 (BioGRID) [PMID 22939629, 35831314, 37689310]; SNRNP70 (IntAct/BioGRID) [PMID 28514442, 28877994, 29802200]; SNRPA (BioGRID) [PMID 35271311]; SNRPB (BioGRID) [PMID 35271311]; SNRPC (BioGRID) [PMID 33961781, 35271311]; SNW1 (IntAct/BioGRID) [PMID 20467437, 28877994]; SNX9 (IntAct) [PMID 28877994]; SORBS1 (IntAct) [PMID 28877994]; SORBS2 (IntAct) [PMID 28877994]; SOX2 (IntAct/BioGRID) [PMID 23667531, 34732716]; SPG7 (IntAct/BioGRID/HPRD) [PMID 16169070]; SPICE1 (IntAct/BioGRID) [PMID 26638075]; SPINT1 (IntAct) [PMID 28877994]; SPTAN1 (IntAct) [PMID 28877994]; SPTBN1 (IntAct) [PMID 28877994]; SQSTM1 (IntAct) [PMID 28877994]; SRC (IntAct) [PMID 28877994]; SRPK1 (IntAct/BioGRID) [PMID 32707033, 35831314]; SRPK2 (IntAct/BioGRID) [PMID 32707033]; SRPK3 (IntAct/BioGRID) [PMID 32707033]; SRRM2 (IntAct) [PMID 28877994].
RALY interacts with SRRT (IntAct) [PMID 28877994]; SRSF3 (BioGRID) [PMID 33961781]; SRSF6 (BioGRID) [PMID 33961781]; SRSF7 (BioGRID) [PMID 33961781]; SRSF8 (BioGRID) [PMID 33961781]; SSR1 (IntAct) [PMID 28877994]; SSRP1 (BioGRID) [PMID 35271311]; STAU1 (IntAct/BioGRID) [PMID 28514442, 33961781]; STIP1 (BioGRID) [PMID 33239621]; STOML2 (IntAct) [PMID 28877994]; STON2 (IntAct) [PMID 28877994]; STRBP (IntAct/BioGRID) [PMID 28514442, 33961781]; SUZ12 (BioGRID) [PMID 24457600]; SYNCRIP (BioGRID) [PMID 22939629]; TADA2A (BioGRID) [PMID 20508642]; TAF15 (BioGRID) [PMID 35831314]; TARDBP (BioGRID) [PMID 20020773, 35831314]; TEAD2 (IntAct/BioGRID) [PMID 25609649]; TFRC (BioGRID) [PMID 34709727]; THAP1 (IntAct/BioGRID) [PMID 32296183]; THUMPD2 (IntAct/BioGRID) [PMID 30021884]; TIGD3 (IntAct/BioGRID) [PMID 32296183]; TMF1 (IntAct) [PMID 24502978]; TOMM70 (IntAct) [PMID 36217030]; TOP1 (BioGRID) [PMID 35271311].
RALY interacts with TRA2A (BioGRID) [PMID 33961781]; TRAF7 (BioGRID) [PMID 33961781]; TRIB2 (IntAct/BioGRID) [PMID 32707033]; TRIM25 (IntAct/BioGRID) [PMID 22810585, 29117863]; TRIM28 (BioGRID) [PMID 29955894]; TRIM67 (BioGRID) [PMID 36215168]; TRIP11 (IntAct/BioGRID) [PMID 30021884]; TUBB4B (BioGRID) [PMID 35831314]; U2AF2 (BioGRID) [PMID 26641092]; UCP3 (BioGRID) [PMID 30295819]; UFL1 (BioGRID) [PMID 32807901]; USP14 (BioGRID) [PMID 30425250]; USP15 (BioGRID) [PMID 32671073]; USP45 (IntAct/BioGRID) [PMID 19615732]; VCAM1 (IntAct/BioGRID) [PMID 19738201, 22623428]; VDAC2 (IntAct/BioGRID) [PMID 30021884]; WDR5 (BioGRID) [PMID 33022573]; WDR62 (IntAct/BioGRID) [PMID 16169070]; WWP2 (BioGRID) [PMID 31048545]; XAB2 (BioGRID) [PMID 33961781]; XRCC6 (BioGRID) [PMID 30585729]; XRN2 (BioGRID) [PMID 29395067]; YBX1 (IntAct) [PMID 22118625]; YTHDC1 (BioGRID) [PMID 33961781]; YWHAQ (BioGRID) [PMID 20618440].
RALY interacts with YWHAZ (IntAct) [PMID 20618440]; ZBTB2 (BioGRID) [PMID 33301849]; ZBTB24 (IntAct/BioGRID) [PMID 32296183]; ZC3H11A (BioGRID) [PMID 33961781]; ZC3H14 (BioGRID) [PMID 33961781]; ZC3H18 (IntAct/BioGRID) [PMID 28514442, 29298432, 33961781]; ZFC3H1 (IntAct/BioGRID) [PMID 28514442]; ZNF326 (BioGRID) [PMID 35831314]; ZNF346 (BioGRID) [PMID 33961781]; ZNF408 (IntAct/BioGRID) [PMID 32296183]; ZNF76 (IntAct/BioGRID) [PMID 32296183]; ZRANB1 (BioGRID) [PMID 35944360].
RALY is in a complex with ALYREF (CORUM) [PMID 11991638]; AQR (CORUM) [PMID 11991638]; CACTIN (CORUM) [PMID 11991638]; CDC40 (CORUM) [PMID 11991638]; CDC5L (CORUM) [PMID 11991638]; CRNKL1 (CORUM) [PMID 11991638]; CWC15 (CORUM) [PMID 11991638]; CWC22 (CORUM) [PMID 11991638]; CWC27 (CORUM) [PMID 11991638]; DDX1 (CORUM) [PMID 15531877]; DDX17 (CORUM) [PMID 15531877]; DDX23 (CORUM) [PMID 11991638]; DDX3X (CORUM) [PMID 15531877]; DDX41 (CORUM) [PMID 11991638]; DDX5 (CORUM) [PMID 11991638, 15531877]; DGCR8 (CORUM) [PMID 15531877]; DHX15 (CORUM) [PMID 15531877]; DHX35 (CORUM) [PMID 11991638]; DHX38 (CORUM) [PMID 11991638]; DHX8 (CORUM) [PMID 11991638]; DROSHA (CORUM) [PMID 15531877]; EFTUD2 (CORUM) [PMID 11991638]; EIF4A3 (CORUM) [PMID 11991638]; ESS2 (CORUM) [PMID 11991638]; EWSR1 (CORUM) [PMID 15531877].
RALY is in a complex with FRG1 (CORUM) [PMID 11991638]; FUS (CORUM) [PMID 15531877]; GPATCH1 (CORUM) [PMID 11991638]; HNRNPA1 (CORUM) [PMID 11991638]; HNRNPA2B1 (CORUM) [PMID 11991638]; HNRNPA3 (CORUM) [PMID 11991638]; HNRNPC (CORUM) [PMID 11991638]; HNRNPDL (CORUM) [PMID 15531877]; HNRNPF (CORUM) [PMID 11991638]; HNRNPH1 (CORUM) [PMID 11991638, 15531877]; HNRNPK (CORUM) [PMID 11991638]; HNRNPM (CORUM) [PMID 11991638, 15531877]; HNRNPR (CORUM) [PMID 11991638]; HNRNPU (CORUM) [PMID 11991638, 15531877]; HNRNPUL1 (CORUM) [PMID 15531877]; ILF2 (CORUM) [PMID 15531877]; ILF3 (CORUM) [PMID 15531877]; ISY1 (CORUM) [PMID 11991638]; LSM2 (CORUM) [PMID 11991638]; LSM3 (CORUM) [PMID 11991638]; MAGOH (CORUM) [PMID 11991638]; MTREX (CORUM) [PMID 11991638]; PABPC1 (CORUM) [PMID 11991638]; PLRG1 (CORUM) [PMID 11991638]; PNN (CORUM) [PMID 11991638].
RALY is in a complex with PPIE (CORUM) [PMID 11991638]; PPIL1 (CORUM) [PMID 11991638]; PPIL3 (CORUM) [PMID 11991638]; PPWD1 (CORUM) [PMID 11991638]; PRP4K (CORUM) [PMID 11991638]; PRPF19 (CORUM) [PMID 11991638]; PRPF6 (CORUM) [PMID 11991638]; PRPF8 (CORUM) [PMID 11991638]; RBM22 (CORUM) [PMID 11991638]; RBM8A (CORUM) [PMID 11991638]; RBMX (CORUM) [PMID 11991638]; SART1 (CORUM) [PMID 11991638]; SF3A1 (CORUM) [PMID 11991638]; SF3A2 (CORUM) [PMID 11991638]; SF3A3 (CORUM) [PMID 11991638]; SF3B1 (CORUM) [PMID 11991638]; SF3B2 (CORUM) [PMID 11991638]; SF3B3 (CORUM) [PMID 11991638]; SLU7 (CORUM) [PMID 11991638]; SNRNP200 (CORUM) [PMID 11991638]; SNRNP40 (CORUM) [PMID 11991638]; SNRPA1 (CORUM) [PMID 11991638]; SNRPB (CORUM) [PMID 11991638]; SNRPB2 (CORUM) [PMID 11991638]; SNRPD1 (CORUM) [PMID 11991638].
RALY is in a complex with SNRPD2 (CORUM) [PMID 11991638]; SNRPD3 (CORUM) [PMID 11991638]; SNRPE (CORUM) [PMID 11991638]; SNRPF (CORUM) [PMID 11991638]; SNRPG (CORUM) [PMID 11991638]; SNW1 (CORUM) [PMID 11991638]; SRPK1 (CORUM) [PMID 15531877]; SRRM1 (CORUM) [PMID 11991638]; SRRM2 (CORUM) [PMID 11991638]; SRSF1 (CORUM) [PMID 11991638]; SYF2 (CORUM) [PMID 11991638]; SYNCRIP (CORUM) [PMID 11991638]; TAF15 (CORUM) [PMID 15531877]; TARDBP (CORUM) [PMID 15531877]; TFIP11 (CORUM) [PMID 11991638]; U2AF1 (CORUM) [PMID 11991638]; WDR83 (CORUM) [PMID 11991638]; XAB2 (CORUM) [PMID 11991638]; ZCCHC8 (CORUM) [PMID 11991638].